Organism: Homo sapiens
Source: Enrichr library GWAS Catalog 2025
Set type: genes mapped to variants associated with a trait
Resource: https://www.ebi.ac.uk/gwas

Genes (15):
- ITPR1 (inositol 1,4,5-trisphosphate receptor type 1)
- TLL1 (tolloid like 1)
- NRG3 (neuregulin 3)
- TET2 (tet methylcytosine dioxygenase 2)
- ARID1B (AT-rich interaction domain 1B)
- PFKFB3 (6-phosphofructo-2-kinase/fructose-2,6-biphosphatase 3)
- ESR1 (estrogen receptor 1)
- TFAP2D (transcription factor AP-2 delta)
- RGS7 (regulator of G protein signaling 7)
- EEA1 (early endosome antigen 1)
- ZNF835 (zinc finger protein 835)
- HS3ST3B1 (heparan sulfate-glucosamine 3-sulfotransferase 3B1)
- ACTR3B (actin related protein 3B)
- KCNQ5 (potassium voltage-gated channel subfamily Q member 5)
- DEFB112 (defensin beta 112)

Set: WESTERN DIETARY PATTERN
